GOCC_POSTSYNAPTIC_ENDOSOME
Mus musculus, MSigDB 2026.2.Mm, GO cellular component

postsynaptic endosome

Exact source: GO:0098845

Members (26):
- Rab11a (RAB11A, member RAS oncogene family)
- Nsg1 (neuron specific gene family member 1)
- Gripap1 (GRIP1 associated protein 1)
- Vps26b (VPS26 retromer complex component B)
- Rab11fip3 (RAB11 family interacting protein 3 (class II))
- Tmub1 (transmembrane and ubiquitin-like domain containing 1)
- Pik3c3 (phosphatidylinositol 3-kinase catalytic subunit type 3)
- Tfrc (transferrin receptor)
- Snx6 (sorting nexin 6)
- Stx12 (syntaxin 12)
- Arc (activity regulated cytoskeletal-associated protein)
- Snx1 (sorting nexin 1)
- Eea1 (early endosome antigen 1)
- Myo5b (myosin VB)
- Clstn1 (calsyntenin 1)
- Akap5 (A kinase anchor protein 5)
- Mkln1 (muskelin 1, intracellular mediator containing kelch motifs)
- Abhd17a (abhydrolase domain containing 17A)
- Agap1 (ArfGAP with GTPase domain, ankyrin repeat and PH domain 1)
- Abhd17b (abhydrolase domain containing 17B)
- Sh3gl3 (SH3-domain GRB2-like 3)
- Ap3m1 (adaptor-related protein complex 3, mu 1 subunit)
- Anp32e (acidic nuclear phosphoprotein 32 family member E)
- Zdhhc2 (zinc finger, DHHC domain containing 2)
- Snx27 (sorting nexin family member 27)
- Kif21b (kinesin family member 21B)
